Gene list: Mitochondrion
Species: Homo sapiens
Database: Harmonizome dataset COMPARTMENTS Experimental Protein Localization Evidence Scores 2025
Description: A semiautonomous, self replicating organelle that occurs in varying numbers, shapes, and sizes in the cytoplasm of virtually all eukaryotic cells. It is notably the site of tissue respiration. (Gene Ontology, GO_0005739)
Link: http://purl.obolibrary.org/obo/GO_0005739
Set type: cellular component
Association: protein-cellular component associations by integrating evidence from experimental studies
Measurement: association by data aggregation

Genes (799):
TUFM GRSF1 GTPBP8 PCK2 CS HSPA9 ETFA MDH2 NDUFAF2 SOAT1 TRAP1 MRPL45 GRPEL2 LRPPRC CHCHD2 ATP5F1B AKAP1 NDUFV3 TOMM20 TOMM70 PHB2 ETFB SHMT2 SFXN1 HSPD1
COX20 IDH3A GSDMC ACADM IMMT TFAM IARS2 ECHS1 LDLR FASTKD4 KGD4 TXN2 PLD5 ALDH6A1 ACAD9 MIPEP HINT2 OCIAD2 OGDH ARMC10 HSDL2 TTC19 HADHA CLPX NDUFB6
MAVS SUCLA2 FDX1 MRPL30 CHCHD3 TEFM FRMD6 TSTD1 APOOL ICA1L TOMM22 COX6B1 DCAF5 COX5B VPS26C MRPS22 NME7 TIMM9 SLC6A14 SPACA9 PPM1K CDC50A ATP5ME ZNF862 GRPEL1
NIPSNAP2 PILRB SLITRK3 APBB2 PTPRH SLC25A31 VWA5B1 ETHE1 MRPS9 MTIF2 CPOX TIMMDC1 TTC27 FAHD1 TRIM3 LONP1 HADH PTPMT1 PCDHB11 TMEM144 TCIRG1 SLC25A13 OXA1L COA3 MRPL41
ATP5IF1 MICOS10 KCTD18 PITRM1 HDHD5 ERAP2 CLPP VPS13A SSBP1 TACO1 HIBCH SFXN3 RPS6KA6 PTCD3 FMNL3 TOMM40 ADGB IDH3G MAPK11 IDH3B UQCRQ BAD MTFR1L ALDH16A1 COX17
FBXL12 MALSU1 PUM1 TRIM42 ARGLU1 FLOT2 POLRMT PRDX1 KIF16B PJVK ZNF200 MRPL10 TOMM6 YRDC ZNF48 SAMM50 DTYMK LETM1 CHADL GRK6 TMEM18 CMC2 SYNJ2BP MRPS2 BDH1
DLAT P4HA1 ZNF7 KLC4 EXOSC8 ACO2 DDX49 TIMM50 BNIP3L PROC DYNC2H1 ALDH5A1 DDTL DHTKD1 MYOM2 RGS3 NOL7 NDUFS1 S100A10 PPFIBP2 OCIAD1 ZNF211 FDXR ALKBH4 TM9SF4
MBOAT1 NDUFS4 LMTK1 NLGN2 NRP1 PTGES2 TIMM44 ATP5PF SLC35F2 TCF20 GSTP1 DNAAF3 PRELID1 DEPTOR FKBP8 TIMCC AASS ERAL1 CCM2 PSMB3 IMPA1 LYSMD2 SETD3 MREG EIF2A
NF1 WNT7A FASTK IL18R1 CASP9 CHRD CCDC102B HCFC1 TRNT1 GCDH ACAA2 MRPL38 XK COX6C YIPF2 VAMP8 CCNI FGFR1OP2 ALDH7A1 FIS1 ABCB7 NACC2 MRM1 USP54 PCBP3
CCDC90B RMDN3 CARS2 MPC1 KBTBD7 PNKD HEYL CPT1A NDUFB11 SPARC PNPT1 ZMAT2 CARD19 ALAS1 MCL1 MTFR1 HEATR6 AARS2 GATB ACSS3 RNF138 ACADVL UBE3C SIAH1 VTA1
CATSPER2 SUCLG1 ATP5PD DECR1 POLD3 DHX30 TOP1MT OTULIN TRAF6 COA6 MTPAP HOXB9 CIBAR1 MRPL42 ZNF467 NDUFA12 PAF1 RNF115 RASSF8 MANBAL ALDH18A1 DNAJA3 MRPS26 CHCHD6 AGBL3
NR3C1 GNL3L ACOT8 ARK2C RAD51 PLGRKT ACADSB OTC NDUFS8 CHAC1 THAP9 SLC22A9 MECR SLC25A26 PMPCA ZNFX1 NEK9 PPA2 GLT8D1 MRPL9 TIMM10 UST MRPL54 IMPA2 AGAP2
IFI6 TNFRSF11A RPLP2 EVC2 LDHD IMMP2L MRPS31 MRPS15 DHODH SRP19 EIF4EBP2 HDGFL2 SS18L2 CCDC51 SMG9 WRNIP1 RNASE12 KIF20A PHGDH ABHD11 POLR1G INTS6L TNRC18 TRAPPC1 TTC3
SLIRP MRPL21 ALDH1B1 ZNF428 SLC25A22 SARDH RAB1A SDC3 NDUFB5 ATP5F1A TTC21B XKR9 QDPR MRPS23 PAXBP1 DBT COX16 ILF3 TTC32 EXD2 SRBD1 UQCRC1 SLC25A42 YKT6 HRNR
TDRD5 ARL6IP4 KIAA0930 UQCRC2 GABPB1 PRDX5 CHMP2B RBM26 ZKSCAN1 COQ5 MPST SOX4 TIMM17B APOO SMARCA5 GART PPP1R21 FAM162A TMCO6 MPP7 TXNDC16 NCBP1 RRP15 AFF4 ZNF875
GTPBP6 GLCE GLOD5 SMYD5 MMAB VPS35L MCCC1 MIGA1 RTKN TRABD CHRDL2 NNT TAOK3 MRPS7 CMC4 BTN2A2 TOMM5 SDHA ZCCHC24 MRPL47 AFG3L2 ALDH1L2 DHRS3 DHRS7 FGL1
BCL2L1 UBE2H TRPT1 TNFRSF1A RMND1 FOXRED1 ZNF567 SPATA2L BMP6 IVD CDK5RAP3 TTC24 CTU2 PDHB NDUFS3 NT5DC3 BRPF3 PNPLA3 COA7 TBC1D15 PHB1 ZSCAN20 GLRX5 EARS2 SMPDL3A
PFKL LRP2 MRPS35 INTS14 ADNP2 BRD8 CTNNBIP1 TTLL1 SBDS ADAM12 RALGAPA1 MAOB LRRK1 FKBP9 MEOX1 CASP3 ATAD1 GFER C1QBP ANKRD52 AMBRA1 TBL2 ECI2 TEX47 CDK7
ORC4 CHCHD1 HAL FUCA2 FAM32A AURKAIP1 ZDHHC20 CUEDC1 REXO2 MTIF3 WDR54 HEATR1 MUL1 ANKRD44 SLC25A24 SDHAF3 ISL1 NGDN DDB1 ABCB8 COQ8B GLUL LACTB MTARC1 MRPL52
MGST1 NARS2 TMEM70 IDO1 MIMS1 CKAP2L ID3 MXD1 SLC25A25 FAM222A EIF4E2 ZC2HC1C MYBPC1 MORN1 RNF10 BCAN TGM1 PUS10 COX4I1 DARS2 HEXD TRMT10C MRPL23 TSFM ZNF782
ELMOD3 UQCC5 COA4 CREB3L4 DLGAP3 COX7A2L PAGE1 NDUFB4 EFNB2 LRP12 MCM6 TYW2 NKTR SFPQ DDX23 RBFA MRPS11 PCMTD2 COX14 SLC6A1 ZZEF1 MRPS25 ICOSLG MICU1 PSTPIP2
IFT57 METTL4 TRAM1L1 SNX19 TMEM141 IFT27 MRPL40 ITPK1 PMPCB FEN1 CCDC120 TIMM13 BCKDK AK4 SPSB3 ZNF787 GALNT18 MRPL37 TTI1 PTRH2 MGME1 LIN28B SDHB PARL NLN
ARNT2 NDUFAF4 ZNF678 PCYOX1L SPTLC2 TBC1D16 CYCS KCNMB3 MOGAT3 WSB1 OXCT1 PLEKHJ1 MCU LRRC57 HCCS NOA1 INTU TTLL4 ATP5PO GTPBP3 MTX1 UFD1 MRPS5 SQOR FBXW5
NDUFAF8 SIRT5 SFXN5 SFXN2 COA5 PDK2 PAIP2B MTCH2 ANKRD34C NDUFA8 PLPP2 MARCHF1 ARMC1 MTERF3 TIMM8A MRPL57 MRPL51 TMEM126B UQCRFS1 TBC1D32 TMEM176A ZMYM2 VDAC2 GADD45GIP1 NDUFA13
VDAC3 SPATA9 RICTOR NFKBID IDH2 DUS3L SERPINA5 NDUFB9 DNASE1L2 OSGEPL1 ZNF510 MORN4 MRPS34 FAM110B MCCC2 SUCLG2 SLC25A3 SMIM14 TMLHE RTTN SUV39H2 CYB5R1 GSK3A TATDN3 CORIN
CCDC18 UACA MBTPS2 DLST PRKAR2B NUP58 NFKB1 PUF60 PPCS MYO1E MYH10 UQCC2 ENY2 LRRC38 MIX23 CMPK2 MFSD12 MRPS14 MRM3 SDHAF4 MRPS16 SERPINB1 GCAT SMYD2 LRRC8D
ZNF202 HIVEP1 HINT3 USP48 NDUFS2 RPL7L1 ZMIZ2 COX10 DIAPH2 FBXO21 MMUT MRPL58 CMSS1 PLPP6 EXOC3 PIK3CA DDX28 ACSL4 MYH15 NRDE2 PGF ACSL1 UBE3B CHCHD5 UQCC3
SPATA7 AFAP1L1 MED12 PPOX ANKRD37 UPP2 PDHX DHRS4L2 IDNK WDR70 HNRNPLL COA1 MPP2 ARG2 LIAS BCL2L13 ZNF615 LAMB3 ZNF331 GREB1 AAK1 THNSL1 CCDC15 ACADL TMEM242
SLC1A3 ATRNL1 NPTN FAM171B KCNH8 GSE1 ULK4 NVL MRPS10 CCNL1 CASP8 SIRT7 ABCF2 CREBL2 PUS1 PHKG2 ERV3-1 ACSL5 TMIGD1 TCAF1 ITGB5 ANAPC13 AGK MTERF4 SCUBE2
TTC28 TRIAP1 TIMM29 CBX6 TXNRD2 ATP5PB KCTD6 RTKN2 CA5B COQ3 HFE GREB1L OMA1 MICOS13 OXSM MSI1 ACO1 ALKBH3 LTN1 MTFR2 DRC8 DUSP14 CPT2 MTPN ECHDC3
ZNF445 SCO2 GDAP1 MRPL1 TMEM68 SLC25A20 TET1 ZC3H8 RHOF FAM216A DCPS ATP8B3 SIRT1 GNE LRIT3 TSPOAP1 MED7 OTUB1 MPDU1 UBE2F ANGEL2 BPHL RUNX1T1 DNPEP TRAF4
TMEM223 BFSP1 CCDC83 SLC25A36 TNNI3 NOL6 DOK7 SYBU SERAC1 ZG16B FRAT2 ANKRD13D CAMTA2 SHOX2 TSPO GPATCH8 PTPN18 TSEN54 TMPPE ZNF670 BACE1 CPNE3 METTL15 PALLD
